Organism: Bos taurus
Source: Gene Ontology annotations
Aspect: biological process
Evidence codes: IEA electronic annotation; ISS sequence or structural similarity

Genes annotated directly (4):
- NUP62 (nucleoporin 62): involved in, IEA
- PLK4 (polo like kinase 4): involved in, ISS
- SASS6 (SAS-6 centriolar assembly protein): involved in, IEA
- STIL (STIL centriolar assembly protein): involved in, IEA

Further genes annotated to more specific terms (6):
CCDC15 CEP120 CEP295 POC1B PPP1R35 VPS4B

GO term: positive regulation of centriole replication
Any process that activates or increases the frequency, rate or extent of centriole replication.
Identifier: GO:0046601
Synonyms: up regulation of centriole replication; up-regulation of centriole replication; upregulation of centriole replication
Parent terms: is a regulation of centriole replication; is a positive regulation of cytoskeleton organization; is a positive regulation of cell cycle process; is a positive regulation of organelle assembly
Regulates: positively regulates centriole replication
Child terms with annotated genes: positive regulation of centriole elongation (6)
